SMOC1
Homo sapiens, Enrichr library BioPlex 2017

Set type: proteins that physically interact with the named protein or belong to its complex
Resource: http://bioplex.hms.harvard.edu/

Genes (18):
ITGA9, PON2, GINM1, DKK3, LRP1, HSP90AA4P, LOC100290337, TAFAZZIN, UBR2, PNN, CISD3, TNFSF8, NME2, NAF1, IGFBP1, EPHA7, TCTN1, DEFA1
